Tubular Aggregate Myopathy
Homo sapiens, DisGeNET, all sources

UMLS: C0410207
Class: Disease or Syndrome

Score 0.3 or more (14):
- STIM1 (stromal interaction molecule 1)
- ORAI1 (ORAI calcium release-activated calcium modulator 1)
- CASQ1 (calsequestrin 1)
- ACTA1 (actin alpha 1, skeletal muscle)
- BIN1 (bridging integrator 1)
- DNM2 (dynamin 2)
- MTM1 (myotubularin 1)
- MYH7 (myosin heavy chain 7)
- RYR1 (ryanodine receptor 1)
- TPM2 (tropomyosin 2)
- TPM3 (tropomyosin 3)
- SELENON (selenoprotein N)
- MTMR14 (myotubularin related protein 14)
- CCDC78 (coiled-coil domain containing 78)

Score below 0.1, mostly text-mined (53):
TAM, ESR1, GAS6, GATA1, TGFB1, VEGFA, APOE, ARHGDIA, AXL, BCL2, CASP3, CD40, CUX1, CYP2D6, CYP19A1, EGFR, GFPT1, GHR, GPER1, HSPA5, IGF1, IGFBP1, IL6, CXCR2, KISS1,
MMP9, NFKB1, OVGP1, PCNA, PTPN11, ZEB1, TNF, TYRO3, VIM, NRIP1, ARHGEF7, CCNE2, SEMA3A, NDC80, MERTK, CLEC10A, LAMTOR5, SIRT4, SIRT3, BBC3, INTU, ASCC1, GOLM1, CHD7, KISS1R,
UCN3, MIR100, H3P40
